regulation of mitochondrial membrane potential
Homo sapiens, miEAA, miRPathDB GO Biological process mature

microRNAs (14):
- hsa-miR-125b-5p
- hsa-miR-126-3p
- hsa-miR-184
- hsa-miR-200b-3p
- hsa-miR-200c-3p
- hsa-miR-205-5p
- hsa-miR-206
- hsa-miR-29b-3p
- hsa-miR-34a-5p
- hsa-miR-365a-3p
- hsa-miR-451a
- hsa-miR-4804-5p
- hsa-miR-708-5p
- hsa-miR-92a-1-5p
